rabies
Homo sapiens, Harmonizome dataset GeneRIF Biological Term Annotations

A viral infectious disease that results_in inflammation located_in brain or located_in spinal cord, has_material_basis_in Rabies virus, which is transmitted_by bite of an infected animal, or transmitted_by contact of mucous membranes with saliva of an infected animal. The infection has_symptom fever, has_symptom headache, has_symptom prickling or itching sensation at the site of bite, has_symptom anxiety, has_symptom confusion, has_symptom agitation, has_symptom delirium, has_symptom difficulty swallowing, has_symptom hydrophobia, and has_symptom paralysis. (Human Disease Ontology, DOID_11260)

Set type: biological term
Association: gene-biological term associations from literature-supported statements describing functions of genes
Measurement: association by literature curation

Genes (13):
- IRF3 (interferon regulatory factor 3)
- PCBP2 (poly(rC) binding protein 2)
- PTK2 (protein tyrosine kinase 2)
- BCL2 (BCL2 apoptosis regulator)
- IL2 (interleukin 2)
- NCAM1 (neural cell adhesion molecule 1)
- HSPA4 (heat shock protein family A (Hsp70) member 4)
- TLR3 (toll like receptor 3)
- STAT1 (signal transducer and activator of transcription 1)
- NGFR (nerve growth factor receptor)
- IRF7 (interferon regulatory factor 7)
- STAT2 (signal transducer and activator of transcription 2)
- RIGI (RNA sensor RIG-I)
